Organism: Mus musculus
Source: Gene Ontology annotations
Aspect: biological process
Evidence codes: IMP mutant phenotype; ISO sequence orthology

Genes annotated directly (2):
- Ido1 (indoleamine 2,3-dioxygenase 1): acts upstream of or within, IMP PMID:18436652
- Pde5a (phosphodiesterase 5A, cGMP-specific): involved in, ISO

Further genes annotated to more specific terms (3):
Adora2b, Lta, Tnf

GO term: positive regulation of chronic inflammatory response
Any process that activates or increases the frequency, rate, or extent of a chronic inflammatory response.
Identifier: GO:0002678
Synonyms: up regulation of chronic inflammatory response; up-regulation of chronic inflammatory response; upregulation of chronic inflammatory response
Parent terms: is a regulation of chronic inflammatory response; is a positive regulation of inflammatory response
Regulates: positively regulates chronic inflammatory response
Child terms with annotated genes: positive regulation of chronic inflammatory response to antigenic stimulus (2); positive regulation of chronic inflammatory response to non-antigenic stimulus (1)
